Organism: Xenopus laevis
Source: Gene Ontology annotations
Aspect: biological process
Evidence codes: ISS sequence or structural similarity

Genes annotated directly (1):
- meak7.L (MTOR associated protein, eak-7 homolog L homeolog): acts upstream of or within, ISS

Further genes annotated to more specific terms (34):
rnf152.L, cartptl.L, rragc.S, eif2ak4.L, samtor.S, postn.L, vdr.S, nprl3.L, foxk2.L, cartptl.S, wdr24.L, pter.L, MGC145330.S, seh1l.S, wipi2.L, seh1l.L, impact.L, foxo1.L, asns.L, rragd.L, postn.S, MGC145330.L, wdr45.S, kics2.L, rragd.S,
pex2.L, cartpt.L, rnf152.S, bglap.S, wipi1.S, foxo3.L, eif2s1.S, bglap2.S, wdr45b.S

GO term: response to nutrient levels
Any process that results in a change in state or activity of a cell or an organism (in terms of movement, secretion, enzyme production, gene expression, etc.) as a result of a stimulus reflecting the presence, absence, or concentration of nutrients.
Identifier: GO:0031667
Parent terms: is a response to stimulus
Child terms with annotated genes: response to nutrient (5); cellular response to nutrient levels (28); regulation of appetite (6); response to starvation (25)
